PMC6862031 F5
Homo sapiens, Enrichr library PFOCR Pathways 2023

Study: PMC6862031
Set type: genes read from a pathway figure of a published paper
Resource: https://pfocr.wikipathways.org/

Genes (10):
G6PD, G6PDX, GAPDH, GAPDH-PS15, GLS2, MTOR, PTEN, SCO2, TIGAR, TSC2
